GO term: positive regulation of interleukin-17 production
Species: Macaca mulatta
Database: Gene Ontology annotations
Description: Any process that activates or increases the frequency, rate, or extent of production of any member of the interleukin-17 family of cytokines.
Identifier: GO:0032740
Synonyms: positive regulation of CTLA-8 production; positive regulation of Cytotoxic T-lymphocyte-associated antigen 8 production; positive regulation of IL-17 production; up regulation of interleukin-17 production; up-regulation of interleukin-17 production; upregulation of interleukin-17 production
Parent terms: is a positive regulation of cytokine production; is a regulation of interleukin-17 production
Regulates: positively regulates interleukin-17 production
Aspect: biological process
Evidence codes: IEA electronic annotation; ISS sequence or structural similarity

Genes annotated directly (1):
- TGFB1 (transforming growth factor beta 1): involved in, IEA; ISS

Genes annotated directly: involved in, IEA (16):
- IL18 (interleukin 18)
- IL2 (interleukin 2)
- ZBTB7B (zinc finger and BTB domain containing 7B)
- IL23A (interleukin 23 subunit alpha)
- CARD9 (caspase recruitment domain family member 9)
- PHB1 (prohibitin 1)
- IL12B (interleukin 12B)
- OPA1 (OPA1 mitochondrial dynamin like GTPase)
- NOD2 (nucleotide binding oligomerization domain containing 2)
- SLAMF6 (SLAM family member 6)
- NR1H4 (nuclear receptor subfamily 1 group H member 4)
- PRKCQ (protein kinase C theta)
- MYD88 (MYD88 innate immune signal transduction adaptor)
- IL21 (interleukin 21)
- CCL1 (C-C motif chemokine ligand 1)
- IL15 (interleukin 15)
